# PMC2814006__F1

Organism: Homo sapiens
Source: Harmonizome dataset PFOCR Pathway Figure Associations 2023
Set type: pathway

IL-1 and TNF signal transduction events (Pathway Figure Optical Character Recognition, )

Genes (10):
TRADD, TNF, TRAF6, TAB1, IRAK2, TRAF2, MYD88, IRAK1, IRAK4, TAB2

Study: PMC2814006
Link: https://pfocr.wikipathways.org/figures/PMC2814006__F1.html
